LINURON
Homo sapiens, DSigDB

Evidence: PubChem bioassay activity

Targets (2):
- AHR (aryl hydrocarbon receptor): AhR Potency (uM) 20.1692 uM; Potency 21.7782 uM; AhR Potency (uM) 23.4203 uM; Potency 27.306 uM
- AR (androgen receptor): Ratio Potency (uM) 34.8182 uM; Potency 49.182 uM; Ratio Potency (uM) 59.3239 uM
